# MIXL1 (Mix paired-like homeobox)

Organism: Homo sapiens
Source: ChEA3 tissue library, lymphatic
Content: genes co-expressed with the factor in samples of this tissue

Co-expressed genes (300):
RP11-154D6.2, SLC25A48, NEK8, AC006509.7, APOBEC3D, HMGN1P14, RP11-24B13.2, RPS6KA6, WIPF3, GTF2H5, TNFSF13B, SENP5, SHOX, HIF3A, ZNG1E, TRIM13, RP11-694O4.1, LIPH, SPATA4, MAST4, CCDC170, SLC60A2P1, KCNJ15, GTF2IP13, LCMT2,
RHOXF2B, HS3ST1, LIN52, KCNJ2, GBP1P1, ZNF688, RGS16, PRRG3, NOG, USP8, FAM107A, MYOG, MAFF, NTNG1, LYPD4, RP11-38O23.4, CACNA1A, NCALD, NEUROD2, ST8SIA1, BTBD9, MLLT3, AC000367.1, UBE2N, LRTM1,
ZNF302, VLDLR, MARVELD2, SENP7, MYADML, MARCHF6, GREM1, KLLN, BTBD7P1, CD47, SINHCAFP3, HSPA4, YIPF4, CFAP251, HNF4A, VRK3, RP11-113I24.1, TTPAL, BROX, PLEKHA3, CSTF1, LRRC4C, PAN3, KCNJ3, NABP1,
AMFR, FGF23, BTN3A2, CTD-2290C23.1, HTATSF1P1, CARMIL1, RPL23AP46, RPL7AP60, L34079.2, PPM1N, ARIH1, RP11-40H20.5, SCIN, MTCYBP3, RP11-232D9.1, LEKR1, PPIAP7, RP11-1109M24.13, PIGY, RP1-209B5.2, AC104978.1, RP5-1163L11.2, GALNTL5, ZNF725P, NR6A1,
RPL17P49, RPS3AP46, CRB1, SNRPGP2, ZBTB8OSP2, SLITRK2, B3GNT7, AC010412.1, AC022405.1, AC005336.5, RP1-309K20.6, MTMR8, RP11-640B6.1, AC107982.4, GAPDHP28, PIGUP1, RASGEF1B, RAB11FIP1, TTLL10, RP11-396M11.1, CTD-2275D10.2, RP11-262M14.2, RP5-988G15.1, MTCO3P13, RPL37AP1,
UBTFL11, NECAP1P2, RP11-271K11.5, RPL15P3, PLEKHN1, CTC-273B12.7, AC021016.7, TTC17, OR7M1P, RP11-330L19.1, AXL, GNGT1, RP11-556O9.4, CTD-2576D5.3, RP11-972K6.1, RP11-624D20.1, OSTCP5, USP41P, RP11-188I24.1, HSP90AB4P, RPS27P14, CFL1P4, MTND5P13, TRBVB, NDUFAF4P4,
RP11-156F23.2, RP3-499B10.3, ECEL1P1, RP11-90H3.1, HEPACAM, RP3-497J21.1, FNTAP2, HAUS6P1, CTC-512J14.5, RP3-522P13.1, AL513412.1, DLX6, TAF13P2, RP11-76H14.2, RP5-1009N12.1, ACTG1P16, ERHP1, EEF1B2P5, MTND6P18, PPIAP13, RP11-2H8.4, RP11-266L9.4, NDUFAF4P1, MED15P6, RAB12,
AE000658.25, CEP43, MTND2P8, RP11-209A2.1, RP11-274J2.1, LCE3D, STAC, SCYL3, RP11-538P18.1, AC013262.1, NCAPGP2, RP4-612C19.1, AC073055.2, TMEM14DP, RP11-627K11.1, RP13-228J13.5, NRBF2P1, RP11-336N8.3, GMFB, ENPP1, RP11-277I20.2, SACK1C, KRT8P50, RP11-217O12.1, RP11-108O10.8,
ZC2HC1C, RP3-522J7.5, H1-8, ZNF209P, RPS12P20, TTC28, TUBGCP4, RNF19BPX, RPL21P71, AC073610.5, NF1P5, AC009945.4, MTCO2P31, DUXB, ZNF847P, HNRNPH3P1, TRAPPC2P5, UBQLN4P2, FRG2GP, XXYAC-YM21GA2.1, OR7E125P, RP11-569G9.7, RP11-204E4.4, AC005758.1, WBP1LP1,
RPL5P14, RP3-406A7.5, BTF3L4P4, CSPG4P3Y, CSPG4P4Y, TEX55, TMOD4, AC107983.4, RP11-333A23.2, RP11-51L5.3, RPL36AP29, NRBF2P3, OVOL3, DDX6P2, ZNG1C, KRTAP4-8, RP11-195F19.29, CTD-2528L19.3, CSF2RBP1, RPS15AP6, RP11-547M24.1, OR7E1P, KRTAP21-4P, COX5AP2, RPL18AP8,
TDRKH, RP11-560G2.2, AC022153.1, LARP1BP2, ANKDD1B, CICP23, AL358852.1, RPS26P28, RP11-317B3.2, RP11-790I12.6, REXO1L8P, TERF1P5, BIN2P1, ELOCP2, HIGD1AP8, AC006033.22, QRSL1P2, SBF1P1, ELAPOR1, RP11-382A20.1, UNC93B4, KCNIP4, TACC1P1, RP11-613C6.4, RP4-728D4.3,
RP11-313M3.1, SPINK2, RP11-674I16.2, TADA1, RP11-548K12.6, AC010677.5, RNF168, RP11-720N19.1, RP13-347D8.7, EEF1DP3, RP11-307L3.2, OR8B3, DPY19L1P2, KRT8P37, TRGV9, DUX4L18, RP11-190C22.1, RP11-57C19.2, PGGT1BP1, ENSAP2, EEF1A1P32, CTB-75G16.1, PDCL3P6, RPL15P1, CTC-260E6.12
